# SIX3 (SIX homeobox 3)

Organism: Homo sapiens
Source: RegNetwork

Targets (7):
- TLE5 (TLE family member 5, transcriptional modulator)
- TLE3 (TLE family member 3, transcriptional corepressor)
- TLE1 (TLE family member 1, transcriptional corepressor)
- PAX6 (paired box 6)
- EYA1 (EYA transcriptional coactivator and phosphatase 1)
- NR4A3 (nuclear receptor subfamily 4 group A member 3)
- GMNN (geminin DNA replication inhibitor)
